multiple epiphyseal dysplasia 2
Xenopus tropicalis, Alliance of Genome Resources disease annotations

A multiple epiphyseal dysplasia due to collagen 9 anomaly that has material basis in heterozygous mutation in the COL9A2 gene on chromosome 1p34.

Identifier: DOID:0070298
Synonyms: EDM2
Parent terms: is a autosomal dominant disease; is a multiple epiphyseal dysplasia due to collagen 9 anomaly
Evidence codes: IEA electronic annotation

Associated genes (1):
- col9a2 (collagen, type IX, alpha 2): implicated via orthology, IEA based on COL9A2 (Hsa)
